# CHTOP

Organism: Homo sapiens
Source: miEAA, NPInter precursor

microRNAs (7):
hsa-mir-107, hsa-mir-122, hsa-mir-181c, hsa-mir-181d, hsa-mir-206, hsa-mir-24-1, hsa-mir-320a
